pelvic kidney
Mus musculus, Mouse Genome Informatics, Mammalian Phenotype annotations of single-gene genotypes

an ectopic kidney located outside the renal fossa and within the pelvic cavity; pelvic kidneys may also, on occasion, occur as fused midline horseshoe kidneys

Identifier: MP:0011361
Parent terms: is a ectopic kidney

Genes whose perturbation gives this phenotype (6):
- Pbx1 (pre B cell leukemia homeobox 1): Pbx1<em1Dunw>/Pbx1<em1Dunw> PMID:31625560
- Chtop (chromatin target of PRMT1): Chtop<tm1a(EUCOMM)Wtsi>/Chtop<tm1a(EUCOMM)Wtsi>
- Cyp26a1 (cytochrome P450, family 26, subfamily a, polypeptide 1): Cyp26a1<tm1.1Ptk>/Cyp26a1<tm1.1Ptk> PMID:11157778
- Sh3pxd2a (SH3 and PX domains 2A): Sh3pxd2a<tm1b(EUCOMM)Wtsi>/Sh3pxd2a<tm1b(EUCOMM)Wtsi>
- Foxd1 (forkhead box D1): Foxd1<tm1Lai>/Foxd1<tm1Lai> PMID:8666231
- Nog (noggin): Nog<tm1Amc>/Nog<tm1Amc> PMID:18028901
